RNF114
Homo sapiens, Harmonizome dataset Pathway Commons Protein-Protein Interactions

ring finger protein 114.  (NCBI Entrez Gene Database, 55905)

Link: http://www.ncbi.nlm.nih.gov/gene/55905
Set type: interacting protein
Association: protein-protein associations from low-throughput or high-throughput protein-protein interaction data
Measurement: association by data aggregation

Genes (38):
- AK5 (adenylate kinase 5)
- BMI1 (BMI1 proto-oncogene, polycomb ring finger)
- CPLX1 (complexin 1)
- DCAF11 (DDB1 and CUL4 associated factor 11)
- DSTN (destrin, actin depolymerizing factor)
- EVI2A (ecotropic viral integration site 2A)
- HSP90AA1 (heat shock protein 90 alpha family class A member 1)
- HSPB1 (heat shock protein family B (small) member 1)
- LAGE3 (L antigen family member 3)
- LYZ (lysozyme)
- MAPK3 (mitogen-activated protein kinase 3)
- NUDCD2 (NudC domain containing 2)
- PARP11 (poly(ADP-ribose) polymerase family member 11)
- RNF2 (ring finger protein 2)
- RNF38 (ring finger protein 38)
- RPSA (ribosomal protein SA)
- SUMO2 (small ubiquitin like modifier 2)
- SUZ12 (SUZ12 polycomb repressive complex 2 subunit)
- TRAF4 (TNF receptor associated factor 4)
- TRAF6 (TNF receptor associated factor 6)
- TRAIP (TRAF interacting protein)
- TRIM52 (tripartite motif containing 52)
- TRIM55 (tripartite motif containing 55)
- UBC (ubiquitin C)
- UBE2D1 (ubiquitin conjugating enzyme E2 D1)
- UBE2D2 (ubiquitin conjugating enzyme E2 D2)
- UBE2D3 (ubiquitin conjugating enzyme E2 D3)
- UBE2D4 (ubiquitin conjugating enzyme E2 D4)
- UBE2DNL (ubiquitin conjugating enzyme E2 D N-terminal like (pseudogene))
- UBE2E1 (ubiquitin conjugating enzyme E2 E1)
- UBE2E2 (ubiquitin conjugating enzyme E2 E2)
- UBE2E3 (ubiquitin conjugating enzyme E2 E3)
- UBE2H (ubiquitin conjugating enzyme E2 H)
- UBE2K (ubiquitin conjugating enzyme E2 K)
- UBE2U (ubiquitin conjugating enzyme E2 U)
- UBE2W (ubiquitin conjugating enzyme E2 W)
- UEVLD (UEV and lactate/malate dehyrogenase domains)
- XAF1 (XIAP associated factor 1)
